Organism: Homo sapiens
Source: Harmonizome dataset PFOCR Pathway Figure Associations 2023
Set type: pathway

Genes (7):
- CERK (ceramide kinase)
- CERS1 (ceramide synthase 1)
- CERS2 (ceramide synthase 2)
- CERS3 (ceramide synthase 3)
- CERS5 (ceramide synthase 5)
- GAL (galanin and GMAP prepropeptide)
- SMS (spermine synthase)

Gene set: PMC3205276__F1
Biosynthetic pathway of sphingolipids consisting of free long chain bases (top row), which are N-acylated by several CerS enzymes to form dihydroceramides (upper row of octagons) (Pathway Figure Optical Character Recognition, )
Study: PMC3205276
Link: https://pfocr.wikipathways.org/figures/PMC3205276__F1.html
